GO term: mitochondrial degradosome
Species: Gallus gallus
Database: Gene Ontology annotations
Description: A mitochondrial protein complex with 3' to 5' exoribonuclease activity that participates in intron-independent turnover and processing of mitochondrial transcripts. In humans, the mitochondrial degradosome is a pentameric complex, and in yeast it exists as a heterodimer.
Identifier: GO:0045025
Synonyms: mtEXO
Parent terms: is a mitochondrial protein-containing complex; is a exoribonuclease complex
Aspect: cellular component
Evidence codes: IBA biological aspect of ancestor; IEA electronic annotation; ISS sequence or structural similarity

Genes annotated directly (2):
- PNPT1 (polyribonucleotide nucleotidyltransferase 1): part of, IEA
- SUPV3L1 (Suv3 like RNA helicase): part of, IBA; IEA; ISS
